Organism: Homo sapiens
Source: Harmonizome dataset GeneRIF Biological Term Annotations
Set type: biological term
Association: gene-biological term associations from literature-supported statements describing functions of genes
Measurement: association by literature curation

Genes (68):
ABCA1, ABCC2, ABCG2, APOA1, APOA5, APOB, APOE, AXL, BMP2, CASP1, CCL2, CCR7, CD68, CETP, CLCN1, CSF2, CYBB, CYP3A4, CYP4F2, DSP, EEF1A2, F2R, F2RL1, F3, FBXO32,
FDPS, GAS6, HMGCR, HMOX1, HRAS, ID1, IL18, IL1B, ITGB3, JAK2, KIF6, KLF2, LIPC, LIPG, LOX, LPA, MAPK7, MMP2, MMP8, MMP9, MYLIP, NOS3, PCSK9, PECAM1, PPARG,
PTGS2, RAC1, RAP1GDS1, RHOA, ROCK1, SCARB1, SLCO1B1, SREBF2, TERF2, TIMP1, TIMP2, TLR2, TLR4, TNF, TNFRSF11B, TNFSF10, UGT1A1, VEGFA

Set: statins
